16322222-Table2
Homo sapiens, Harmonizome dataset GeneSigDB Published Gene Signatures

Study: PMID:16322222
Link: http://genesigdb.org/genesigdb/signaturedetail.jsp?signatureId=16322222-Table2
Set type: PubMedID
Association: gene-PubMedID associations by PubMedID of publication reporting gene signature
Measurement: association by data aggregation

Genes (27):
- CCNB2 (cyclin B2)
- CCND1 (cyclin D1)
- CLEC2B (C-type lectin domain family 2 member B)
- COL3A1 (collagen type III alpha 1 chain)
- COL4A1 (collagen type IV alpha 1 chain)
- COL5A2 (collagen type V alpha 2 chain)
- CTSF (cathepsin F)
- CTSH (cathepsin H)
- CTSL (cathepsin L)
- CTSV (cathepsin V)
- DUSP6 (dual specificity phosphatase 6)
- IGFBP5 (insulin like growth factor binding protein 5)
- ITGA10 (integrin subunit alpha 10)
- ITGA6 (integrin subunit alpha 6)
- ITPR3 (inositol 1,4,5-trisphosphate receptor type 3)
- KRT18 (keratin 18)
- KRT19 (keratin 19)
- MAP2K1 (mitogen-activated protein kinase kinase 1)
- MAP3K10 (mitogen-activated protein kinase kinase kinase 10)
- MGST1 (microsomal glutathione S-transferase 1)
- MUC1 (mucin 1, cell surface associated)
- MUC5AC (mucin 5AC, oligomeric mucus/gel-forming)
- PLEK2 (pleckstrin 2)
- PRKCZ (protein kinase C zeta)
- PRSS1 (serine protease 1)
- PRSS3 (serine protease 3)
- RB1 (RB transcriptional corepressor 1)
